Phenotype: gonadal sheath proper primordium
Species: Drosophila melanogaster
Database: FlyBase phenotype annotations (phenotypic class, or the anatomical structure affected)
Description: The primordium of the gonadal sheath. This arises from clusters of cells in parasegments 10, 11 and 12 of the dorsal branch of the fat body/gonad primordium which split off during stage 14 and then cluster around the germ cells.
Identifier: FBbt:00005473
Parent terms: is a developing embryonic structure; is a primordium; is a somatic trunk mesoderm derivative; is a visceral trunk mesoderm derivative; part of dorsal closure embryo

Genes whose perturbation gives this phenotype (18):
- abd-A (abdominal A): abd-A<MX1> (male) PMID:12919673; abd-A<unspecified> PMID:9435287; abd-A<MX1> PMID:9435287
- Abd-B (Abdominal B): Abd-B<M5> PMID:15454263; Abd-B<M5> (male) PMID:15454263
- bcd (bicoid): bcd<nanos.β.nanos3'UTR> PMID:14960492
- ena (enabled): ena<C14-06> PMID:23300733
- eya (eyes absent): eya<cli-IIE> PMID:9056773; eya<cli-IID> (male) PMID:12919673
- foi (fear-of-intimacy): foi<16.33> PMID:12702650; foi<unspecified> PMID:9435287
- ftz (fushi tarazu): ftz<unspecified> PMID:9435287
- hh (hedgehog): hh<unspecified> PMID:9435287
- htl (heartless): htl<unspecified> PMID:9435287
- InR (Insulin-like receptor): InR<93Dj-4> (first instar larval stage) PMID:23022298; InR<E19> (first instar larval stage) PMID:23022298
- lola (longitudinals lacking): lola<C28> PMID:24927896
- mid (midline): mid<B23> PMID:24927896
- opa (odd paired): opa<unspecified> PMID:9435287
- shg (shotgun): shg<g317> (male) PMID:12900457; shg<2> PMID:12702650; shg<g317> PMID:12900457
- slam (slow as molasses): slam<unspecified> PMID:12135929
- tin (tinman): tin<unspecified> PMID:9435287
- tra (transformer): tra<1> (female) PMID:12919673
- zfh1 (Zn finger homeodomain 1): zfh1<unspecified> PMID:9435287
